Organism: Candida dubliniensis CD36
Source: Gene Ontology annotations
Aspect: molecular function
Evidence codes: IEA electronic annotation

Genes annotated directly (1):
- FPG1 (Fpg1p): enables, IEA

Further genes annotated to more specific terms (1):
NTG1

GO term: DNA-(apurinic or apyrimidinic site) endonuclease activity
Catalysis of the cleavage of the C-O-P bond in the AP site created when DNA glycosylase removes a damaged base, involved in the DNA base excision repair pathway (BER).
Identifier: GO:0003906
Synonyms: abasic deoxyendoribonuclease activity; AP deoxyendoribonuclease activity; apurinic deoxyendoribonuclease activity; apurinic/apyrimidinic endodeoxyribonuclease activity; apyrimidinic deoxyendoribonuclease activity; deoxyribonuclease (apurinic or apyrimidinic) activity
Parent terms: is a DNA endonuclease activity
Child terms with annotated genes: class I DNA-(apurinic or apyrimidinic site) endonuclease activity (1)
